# lactation

Organism: Homo sapiens
Source: Harmonizome dataset GO Biological Process Annotations 2025
Set type: biological process
Association: gene-biological process associations from curated gene annotations
Measurement: association by literature curation

The secretion of milk by the mammary gland. (Gene Ontology, GO_0007595)

Genes (9):
FOXB1 GPAT4 OXTR COPS2 ERBB4 VEGFA COPS3 APLN ZBTB7B

Link: http://amigo.geneontology.org/amigo/term/GO:0007595
